# Smallpox

Organism: Homo sapiens
Source: Enrichr library Rare Diseases AutoRIF Gene Lists
Set type: genes associated with a disease
Resource: https://amp.pharm.mssm.edu/geneshot/

Genes (140):
- ABO (ABO, alpha 1-3-N-acetylgalactosaminyltransferase and alpha 1-3-galactosyltransferase)
- ADA (adenosine deaminase)
- ADO (2-aminoethanethiol dioxygenase)
- AFP (alpha fetoprotein)
- AGER (advanced glycosylation end-product specific receptor)
- APC (APC regulator of Wnt signaling pathway)
- APCS (amyloid P component, serum)
- ARC (activity regulated cytoskeleton associated protein)
- ARNT (aryl hydrocarbon receptor nuclear translocator)
- ARSB (arylsulfatase B)
- BAD (BCL2 associated agonist of cell death)
- BAX (BCL2 associated X, apoptosis regulator)
- BCL2L11 (BCL2 like 11)
- BCR (BCR activator of RhoGEF and GTPase)
- BID (BH3 interacting domain death agonist)
- BMF (Bcl2 modifying factor)
- BOLL (boule RNA binding protein)
- C3 (complement C3)
- C4B (complement C4B (Chido/Rodgers blood group))
- C5 (complement C5)
- C6 (complement C6)
- CA2 (carbonic anhydrase 2)
- CAD (carbamoyl-phosphate synthetase 2, aspartate transcarbamylase, and dihydroorotase)
- CAPRIN1 (cell cycle associated protein 1)
- CAPS (calcyphosine)
- CAST (calpastatin)
- CCL20 (C-C motif chemokine ligand 20)
- CCL3 (C-C motif chemokine ligand 3)
- CCL5 (C-C motif chemokine ligand 5)
- CCR5 (C-C motif chemokine receptor 5)
- CCR7 (C-C motif chemokine receptor 7)
- CCS (copper chaperone for superoxide dismutase)
- CD14 (CD14 molecule)
- CD1D (CD1d molecule)
- CD27 (CD27 molecule)
- CD38 (CD38 molecule)
- CD4 (CD4 molecule)
- CD40 (CD40 molecule)
- CD46 (CD46 molecule)
- CD55 (CD55 molecule (Cromer blood group))
- CD68 (CD68 molecule)
- CD69 (CD69 molecule)
- CD80 (CD80 molecule)
- CD86 (CD86 molecule)
- CEACAM5 (CEA cell adhesion molecule 5)
- CFP (complement factor properdin)
- CHAD (chondroadherin)
- CPE (carboxypeptidase E)
- CR1 (complement C3b/C4b receptor 1 (Knops blood group))
- CRP (C-reactive protein)
- CXCL10 (C-X-C motif chemokine ligand 10)
- CXCL9 (C-X-C motif chemokine ligand 9)
- DDT (D-dopachrome tautomerase)
- DPT (dermatopontin)
- DR1 (down-regulator of transcription 1)
- EGF (epidermal growth factor)
- F2 (coagulation factor II, thrombin)
- FAS (Fas cell surface death receptor)
- FH (fumarate hydratase)
- G3BP1 (G3BP stress granule assembly factor 1)
- G6PD (glucose-6-phosphate dehydrogenase)
- GAL (galanin and GMAP prepropeptide)
- GAN (gigaxonin)
- GPI (glucose-6-phosphate isomerase)
- HLA-A (major histocompatibility complex, class I, A)
- HLA-B (major histocompatibility complex, class I, B)
- HLA-DQB1 (major histocompatibility complex, class II, DQ beta 1)
- HP (haptoglobin)
- ICAM1 (intercellular adhesion molecule 1)
- IFNAR1 (interferon alpha and beta receptor subunit 1)
- IL10 (interleukin 10)
- IL13 (interleukin 13)
- IL15 (interleukin 15)
- IL17C (interleukin 17C)
- IL18 (interleukin 18)
- IL18R1 (interleukin 18 receptor 1)
- IL4 (interleukin 4)
- IRF3 (interferon regulatory factor 3)
- IRF7 (interferon regulatory factor 7)
- ITCH (itchy E3 ubiquitin protein ligase)
- JAK2 (Janus kinase 2)
- KIT (KIT proto-oncogene, receptor tyrosine kinase)
- KY (kyphoscoliosis peptidase)
- LAT (linker for activation of T cells)
- LEPR (leptin receptor)
- MAG (myelin associated glycoprotein)
- MAL (mal, T cell differentiation protein (MAL blood group))
- MARCO (macrophage receptor with collagenous structure)
- MARS1 (methionyl-tRNA synthetase 1)
- MIP (major intrinsic protein of lens fiber)
- MPG (N-methylpurine DNA glycosylase)
- MPI (mannose phosphate isomerase)
- MSC (musculin)
- MSN (moesin)
- MYD88 (MYD88 innate immune signal transduction adaptor)
- NAPB (NSF attachment protein beta)
- NRL (neural retina leucine zipper)
- NTM (neurotrimin)
- NUCLEOLIN (nucleolin multifunctional protein)
- OMP (olfactory marker protein)
- PALM (paralemmin)
- PAM (peptidylglycine alpha-amidating monooxygenase)
- PDF (peptide deformylase, mitochondrial)
- PIP (prolactin induced protein)
- PIR (pirin)
- POLE (DNA polymerase epsilon, catalytic subunit)
- POLK (DNA polymerase kappa)
- POMC (proopiomelanocortin)
- PREP (prolyl endopeptidase)
- PRKN (parkin RBR E3 ubiquitin protein ligase)
- PRNT (prion locus lncRNA, testis expressed)
- PTGS2 (prostaglandin-endoperoxide synthase 2)
- RAN (RAN, member RAS oncogene family)
- RECK (reversion inducing cysteine rich protein with kazal motifs)
- REN (renin)
- RHO (rhodopsin)
- RIDA (reactive intermediate imine deaminase A)
- RXRA (retinoid X receptor alpha)
- SARS1 (seryl-tRNA synthetase 1)
- SELL (selectin L)
- SP4 (Sp4 transcription factor)
- SPR (sepiapterin reductase)
- SRC (SRC proto-oncogene, non-receptor tyrosine kinase)
- SRI (sorcin)
- SSH1 (slingshot protein phosphatase 1)
- STAT1 (signal transducer and activator of transcription 1)
- STAT2 (signal transducer and activator of transcription 2)
- STAT3 (signal transducer and activator of transcription 3)
- STAT6 (signal transducer and activator of transcription 6)
- TARS1 (threonyl-tRNA synthetase 1)
- TAT (tyrosine aminotransferase)
- TECR (trans-2,3-enoyl-CoA reductase)
- TLE5 (TLE family member 5, transcriptional modulator)
- TLR3 (toll like receptor 3)
- TLR4 (toll like receptor 4)
- TLR9 (toll like receptor 9)
- TNF (tumor necrosis factor)
- UNG (uracil DNA glycosylase)
- VCP (valosin containing protein)
- VGF (VGF nerve growth factor inducible)
